Organism: Homo sapiens
Source: Alliance of Genome Resources disease annotations
Evidence codes: IAGP association of genotype and phenotype

Associated genes (1):
- PRDM5 (PR/SET domain 5): implicated, IAGP

Disease: brittle cornea syndrome 2
An Ehlers-Danlos syndrome that has material basis in homozygous mutation in the PRDM5 gene on chromosome 4q27.
Identifier: DOID:0080729
Synonyms: BCS2
Parent terms: is a autosomal recessive disease; is a scleral disease; is a Brittle Cornea Syndrome
